Organism: Mus musculus
Source: miEAA, miRPathDB WikiPathways mature

microRNAs (4):
- mmu-miR-1901
- mmu-miR-5106
- mmu-miR-654-5p
- mmu-miR-879-3p

microRNA set: Purine metabolism
